# Liver_Shi05_30genes

Organism: Homo sapiens
Source: GeneSigDB
Tissue: Liver
Study organism: Human
Platform: affy_U133A
Source paper: PMID 15756260, Table11

Table 1. Genes cloned from hepatocellular carcinoma by SEREX

Genes (27):
- ATP5MC2 (ATP synthase membrane subunit c locus 2)
- BAZ2B (bromodomain adjacent to zinc finger domain 2B)
- C5 (complement C5)
- CDC37 (cell division cycle 37, HSP90 cochaperone)
- CFB (complement factor B)
- CFH (complement factor H)
- DDX53 (DEAD-box helicase 53)
- GIMAP4 (GTPase, IMAP family member 4)
- HDAC2 (histone deacetylase 2)
- HSP90AA1 (heat shock protein 90 alpha family class A member 1)
- LGALS4 (galectin 4)
- LGALS8 (galectin 8)
- LIMS1 (LIM zinc finger domain containing 1)
- MIF (macrophage migration inhibitory factor)
- PHF20 (PHD finger protein 20)
- PIBF1 (progesterone immunomodulatory binding factor 1)
- PLEKHA8 (pleckstrin homology domain containing A8)
- PSMA7 (proteasome 20S subunit alpha 7)
- PSMD1 (proteasome 26S subunit, non-ATPase 1)
- RBM39 (RNA binding motif protein 39)
- RPS8 (ribosomal protein S8)
- RUFY3 (RUN and FYVE domain containing 3)
- SCAF11 (SR-related CTD associated factor 11)
- SERPINA1 (serpin family A member 1)
- SNX9 (sorting nexin 9)
- SPRY2 (sprouty RTK signaling antagonist 2)
- TAGLN2 (transgelin 2)
